DACH1 (dachshund family transcription factor 1)
Homo sapiens, TFLink, small- and large-scale evidence

Targets (835):
IQSEC2, PEAK1, MARK2, PYCR1, DNAJC28, DBNL, GPD1L, FAXDC2, MYADM, KRI1, ALG14, WDTC1, TMEM45A, MYBPHL, DLL3, TYMS, WDR37, CMC2, HDAC5, UROD, TXN, SLC25A13, CLIC4, DEFB132, COMMD1,
FKSG49, ADAP1, ANKRD9, COMP, DNAH7, PNO1, MIER1, LARS2, NVL, KCTD2, IRF2BPL, RECQL, CDIN1, STUM, VPS18, KBTBD2, SRRM5, FERRY3, TAFA2, SLC67A1, LGALS1, TEKT1, ZNF513, SLC38A5, TPT1,
PGM3, BAHCC1, ZNF821, FAM187A, SUDS3, WHRN, CAPRIN1, PNMT, PAK1IP1, CCNA2, TLCD1, STAT6, HOXB3, BLZF1, PES1, SEMA6B, MTMR4, ATP5MG, C19orf48P, SUCLG1, LZTFL1, FRMD8, RERE, TSNAX-DISC1, PALB2,
CA1, KIN, PLCXD1, WBP4, BBC3, CNTNAP2, CASS4, S100A2, RASSF6, BUD31, AK6, PARL, DCAF5, SS18L1, AKAP8, ADGRE5, NFIX, RXYLT1, VMP1, RHOG, TMED1, ACAP3, SIN3B, SYT7, P3R3URF-PIK3R3,
SETX, COPS7A, HAUS2, SVOP, EBAG9, BMI1, NME7, HSPA9, ZNF451, NUDT1, REXO1, CALCOCO1, NHERF2, ATP6V1D, KDM4C, ARL4A, SPMIP2, SKA1, BARHL1, STX7, RABL2B, HAGH, SLC8A2, GTSF1, HIRA,
TIPIN, TCP11L1, CHAC1, SLC36A1, RPUSD1, PPA1, ETV2, MTFR1, POLR2G, FAHD1, FRMD4A, ACTB, ORMDL3, AHCYL2, CFAP96, CIAO3, USP48, AFG2A, NIPSNAP3A, TBC1D10A, FOS, ZNF554, AIMP1, STX8, ZNF799,
SPEF1, IKZF4, CYGB, CCDC50, TMEM87B, HEATR3, ZCCHC2, COTL1, NUDT6, BRSK2, UPK2, TSPAN12, MAF, SLF2, GFI1B, POU4F1, ERCC1, ATP6V1G1, RAB9A, FANCD2, CHST11, RENBP, TK2, TAF9, HMGN2,
C22orf15, FBXO5, LRRC47, LSS, BZW1, ASIC2, MDM2, CIC, HMGCL, IGF1, GALNS, SRD5A1, TMEM258, ZNF696, ATP5F1C, GRK6, CBFA2T3, NYAP1, ATG13, MYO9B, ALG2, MLH1, UFSP2, ARAP1, SYT10,
P3R3URF, SOCS2, STAM2, OR10G6, SRSF4, CLIC3, MRPS11, AP5S1, AFF4, CYP4F2, SLC2A4RG, RNF14, ADPGK, DCXR, TRDMT1, PARP12, CSF1R, LMF1, DAZAP1, IST1, CLN8, CCDC88B, ABR, COL4A5, RWDD2A,
CPEB4, SPAG7, U2SURP, MRPS7, DENND1C, CRYBG2, PSMD1, CHTF18, ARHGEF18, XPNPEP1, ALDH5A1, CYP4F3, HJURP, KDM6B, RPS29, SECISBP2L, GPRC5C, MIGA1, CHD9, ZFAND3, POLR2J, MYO15A, OTULIN, MPDU1, RGCC,
SCUBE2, FLCN, TNFSF11, PPP2R5B, SMARCAD1, POLR3E, TENT5A, RHBDL1, ELOA, PAAT, PSTK, SC5D, TRIB3, MYO7A, RBM15B, MTO1, SMC2, STC2, SCN9A, ZNF740, POLR2E, SSBP4, CLCN3, MRPS5, RNF125,
PHLDB1, ACTR10, STON2, DNAAF10, ZNF366, MARF1, DTNBP1, GUCA1A, AAGAB, ARF5, UBTF, DDX31, CYP2W1, PDE8A, SUV39H2, VPS13C, NATD1, EHBP1L1, PTBP1, NBPF9, PDXK, TFAP4, EARS2, YARS1, REXO5,
CLPTM1L, WDFY1, RHOBTB3, BLCAP, MCPH1, ICE1, IRGQ, RWDD1, WASHC4, USF2, GLUL, ZKSCAN5, SIX5, FZD1, AP3D1, STAT1, RNF11, NIBAN3, ACOX2, SLC2A1, GYPA, EIF2S3, ABCA7, MYBPC2, NISCH,
MAFA, CACTIN, VGF, PLEKHG2, BACH1, CARS2, ODC1, SH3BP1, COXFA4, YPEL5, ARNT, ELF1, NDRG1, NR2C2, GTF3C4, CAAP1, PUSL1, SPG21, ATP6V1C1, MINK1, TRMT13, PNPLA8, ATXN10, CLK1, TMEM9B,
NXPH3, CDC73, DDX39B, MRPL46, GBE1, CTNND2, H4C1, CCT4, PSME4, MECP2, NDE1, WNK2, ATP6V0A1, PANX1, CD63, TOM1, MEF2C, SNX19, HES6, CCDC83, NADK, PPP1CA, USP49, VSIG10L, NSUN2,
KCTD7, TRIR, DNAI1, TOMM5, HADHA, ZC3H7B, EPOR, TLE5, SETDB2, NAGK, SPPL2A, PIN4, TRIP12, BABAM2, CDC25A, BDH1, TCF3, TUSC2, PIK3C3, STK32C, ZFAND1, PIEZO1, COL6A3, SKP1, R3HDM2,
ZNF18, AMDHD2, TNFAIP3, LRR1, ATP6V0D1, UPF2, WIZ, TTC19, SEC13, NDUFAF6, PDAP1, SQSTM1, ARHGAP4, CUX1, GALE, DDX41, PRPF40B, BBS12, IQCH, OSGEP, CEP76, RBL2, GGA3, WDR81, INSR,
EFTUD2, ZNF514, ESRRA, PDIA5, TRPS1, BCKDHA, NBR1, DGKG, KCP, RABGEF1, CLASP2, PPTC7, GPAM, PPIL4, WIPI1, KPNB1, FARS2, ARHGAP11B, ERI2, SLC35E2A, GPN2, NOX5, ARFGAP3, GYPB, PSMG2,
WDR45, FUZ, FOSL1, BRWD1, FRYL, CSAD, LIG4, NECTIN1, MIER3, ZBTB32, NUP85, ANO8, MIR1915HG, PITX3, CFAP298-TCP10L, PPM1K, FAM110A, LSM14B, UBE2F, MRPL34, BAZ2A, SSR4, MIDEAS, CLDN12, KMT2A,
CARHSP1, VPS54, WT1, PANO1, RASA4, FGF18, RAD51AP1, PTPA, TTC8, GPBP1, ARL8B, SLC25A19, EVI5, ANK1, KYAT1, SLF1, GAN, CFAP52, IKBKG, ID2, TJAP1, PIGX, RPH3A, CRKL, TSC1,
EPM2AIP1, MRM2, POLR3F, IFITM5, MCRIP1, PRKCB, GATAD2A, RPL21, DNAJC25, AGBL2, PCLAF, NOSIP, DNAH9, EIF2S1, GOLGA5, ZPR1, ADO, IDH3G, COL4A6, KRT8, SELENOW, ARHGEF6, ASAH1, ZNF2, CCDC91,
ZMAT3, NBEAL1, CTSD, TAF13, SMIM20, SPDYC, DDX51, HIF1A, CEP19, SNRNP40, MEF2A, GALT, SMTN, DYNC2I1, DZANK1, SLC35B1, COX7A2L, NEUROD4, C6orf52, TPRA1, CCL26, RAP2C, RAD9A, RBBP5, TMEM9,
ZFYVE1, TP53INP1, ZNF641, MBLAC2, AAR2, HADHB, MRPL11, BMF, MOB4, AHCY, CERS6, BTBD19, CMKLR1, PTPRF, TBCK, HIVEP3, EEF1A1, YJU2B, PGBD3, PROSER1, CYP4F8, KDM3A, SNX18, USP9X, IQUB,
RAB18, LIMD1, MCOLN1, BAG6, DNAJB2, POLI, RPL24, RUSC1, GPR137C, CSTF2T, GOSR2, ADNP, TNS1, BMS1, TKFC, RAMP1, RIOK3, SLC12A6, NDUFS4, TRIP4, HMBS, ABHD17C, ETV4, DNAAF19, PARN,
LOC114841037, FARSB, RHBDF1, TXNL1, HEMK1, USP4, SNX4, UBTD2, STAM, CEP57, RPS12, TSPAN14, UBFD1, VDAC2, TRIB1, OSCAR, EXOSC5, TP53RK, CCDC186, SLC38A12, SYTL1, ACVR1, VAT1, DMKN, DCTN5,
MTHFD1L, TPH2, ZSWIM8, SUPV3L1, CHFR, CAB39L, EIF4H, PICALM, SGTA, MRPL40, ZSWIM7, CEP63, GTPBP3, PRAMEF1, PYCR2, ARHGEF10, TNRC18, SORBS2, CHCT1, ACTR3, TRAPPC2L, ESCO1, BAIAP2, RPL35A, KEAP1,
USP31, TRADD, PNKP, SHCBP1, PIMREG, CTDSPL2, ZNF335, CREM, ANAPC1, NBPF15, GOLT1B, POLR3G, C19orf38, ZNF396, ARL6IP5, RBM3, PSAP, ABCB10, CD82, SOX8, SLCO1A2, HMX3, PRPSAP1, IL20RB, MSLNL,
NHLRC3, NBN, CREB3L1, ARL15, PDE4A, TXNDC16, COASY, DHDDS, RPA3, PLK3, FN1, FUBP3, SPANXN3, MRRF, MAPKAPK5, TNPO1, DPH6, APEX1, NAT9, SP7, MYO1C, TBCD, TAF12, FADS1, ELN,
ACAD9, ELL, MLXIPL, TUBAL3, CDC25B, SLC25A10, NAA38, INPPL1, TJP3, DDX46, LYRM4, TRAPPC6B, EOLA1, SMAD5, NDC1, LRRC23, SQLE, C8orf58, DHCR7, ZNHIT3, SDK2, FHL2, DGAT1, HMG20A, OGDH,
RAC2, SMYD3, SNX24, CDK5, SRCIN1, ZNRF2, GPI, STAT2, ANAPC13, EIF4ENIF1, RAD17, ZNF576, NKAIN1, PITPNM3, SYNRG, RBL1, FARP2, TP53INP2, RBM18, DNHD1, DRC9, WNT1, ERCC6, TSNAX, CFAP298,
CA14, SEC61B, FBXO36, MDK, SLC46A3, AHI1, STAT3, PFDN4, PDCD2, TCN2, TSN, NCAPG2, MGST3, MAP2K1, ACIN1, NOC4L, FAM219A, DNAJC13, DHODH, MPG, B3GAT3, DNAJC25-GNG10, PTGES2, TXLNG, EHMT1,
TTLL7, EHD1, UBE2O, PORCN, RNF121, ALS2, RFESD, IPO13, DIPK1A, SLC12A4, GYPE, ZDHHC9, PBX2, RBKS, PVALEF, SLFN11, CAPRIN2, NFE2L2, TM9SF1, NAPRT, KCNH2, MTHFD2, NEGR1, ZNF23, DDHD2,
APOOL, MFAP3L, GABARAPL1, COPRS, UBALD1, SH3BGR, TRAPPC13, ZNF778, VTI1B, APOBEC3C, S100PBP, LANCL2, MICAL2, MED13, E2F2, ATP5IF1, PELP1, CRAT, SMPD1, DDX42, HIPK3, RANBP6, WDR7, POLR2M, NRBF2,
GPX3, ABHD2, MYL4, CCNE2, TRAK2, USP32, APOBEC3D, HECTD3, PEX7, PC
